# glial limiting end-foot

Organism: Rattus norvegicus
Source: Gene Ontology annotations
Aspect: cellular component
Evidence codes: IDA direct assay; ISO sequence orthology; ISS sequence or structural similarity

Terminal process of astrocyte that extends to the surface of the central nervous system. Together, glial limiting end-feet form the glial limiting membrane or glia limitans.

Genes annotated directly (3):
- Adgrg1 (adhesion G protein-coupled receptor G1): located in, ISS; ISO
- Slc17a8 (solute carrier family 17 member 8): located in, IDA PMID:12388773
- Eif2s1 (eukaryotic translation initiation factor 2 subunit alpha): located in, IDA PMID:9397028

Identifier: GO:0097451
Synonyms: glial limiting endfoot
Parent terms: is a astrocyte end-foot
